Organism: Homo sapiens
Source: Harmonizome dataset GAD Gene-Disease Associations
Set type: disease
Association: gene-disease associations curated from genetic association studies
Measurement: genetic association by data aggregation from genome-wide association and other genetic association studies

Genes (8):
- F11 (coagulation factor XI)
- SERPINE1 (serpin family E member 1)
- MTHFR (methylenetetrahydrofolate reductase)
- THBD (thrombomodulin)
- F5 (coagulation factor V)
- PROC (protein C, inactivator of coagulation factors Va and VIIIa)
- F2 (coagulation factor II, thrombin)
- FGB (fibrinogen beta chain)

Set: thrombophilia; venous thrombosis
disease cluster belonging to disease group hematological (Genetic Association Database)
